# MHC protein binding

Organism: Bos taurus
Source: Gene Ontology annotations
Aspect: molecular function
Evidence codes: IBA biological aspect of ancestor; IEA electronic annotation

Binding to a major histocompatibility complex molecule; a set of molecules displayed on cell surfaces that are responsible for lymphocyte recognition and antigen presentation.

Genes annotated directly (4):
- TAP2 (transporter 2, ATP binding cassette subfamily B member): enables, IEA
- LOC618733 (transporter 2, ATP-binding cassette, sub-family B (MDR/TAP)-like): enables, IEA
- MARCHF8 (membrane associated ring-CH-type finger 8): enables, IBA
- TAP1 (transporter 1, ATP binding cassette subfamily B member): enables, IEA

Further genes annotated to more specific terms (13):
- CD74 (CD74 molecule)
- VCP (valosin containing protein)
- CD4 (CD4 molecule)
- MFSD6 (major facilitator superfamily domain containing 6)
- COL2A1 (collagen type II alpha 1 chain)
- CD244 (CD244 molecule)
- CYRIB (CYFIP related Rac1 interactor B)
- CD8B (CD8 subunit beta)
- DERL1 (derlin 1)
- TUBB (tubulin beta class I)
- FCRL6 (Fc receptor like 6)
- ATP5F1A (ATP synthase F1 subunit alpha)
- LAG3 (lymphocyte activating 3)

Identifier: GO:0042287
Synonyms: major histocompatibility complex binding
Parent terms: is a signaling receptor binding
Child terms with annotated genes: MHC class Ib protein binding (1); MHC class I protein binding (7); MHC class II protein binding (5)
